microRNA set: rno04612 Antigen processing and presentation
Species: Rattus norvegicus
Database: miEAA, miRWalk Pathways mature

microRNAs (1):
- rno-miR-1-3p
